Butyrates
Homo sapiens, Harmonizome dataset CTD Gene-Chemical Interactions

Link: http://ctdbase.org/detail.go?type=chem&acc=D002087
Set type: chemical
Association: gene-chemical associations by manual literature curation
Measurement: association by literature curation

Genes (107):
- BAK1 (BCL2 antagonist/killer 1)
- RELA (RELA proto-oncogene, NF-kB subunit)
- DIABLO (diablo IAP-binding mitochondrial protein)
- LGALS1 (galectin 1)
- IFNG (interferon gamma)
- GSTA4 (glutathione S-transferase alpha 4)
- GCG (glucagon)
- ACE (angiotensin I converting enzyme)
- PGR (progesterone receptor)
- PARP1 (poly(ADP-ribose) polymerase 1)
- MCL1 (MCL1 apoptosis regulator, BCL2 family member)
- IL12B (interleukin 12B)
- TRPV1 (transient receptor potential cation channel subfamily V member 1)
- H3-4 (H3.4 histone, cluster member)
- CASP9 (caspase 9)
- NR3C1 (nuclear receptor subfamily 3 group C member 1)
- HDAC1 (histone deacetylase 1)
- CCNA2 (cyclin A2)
- CASP7 (caspase 7)
- AR (androgen receptor)
- CST6 (cystatin E/M)
- MAPK3 (mitogen-activated protein kinase 3)
- DPPA2 (developmental pluripotency associated 2)
- POLR2A (RNA polymerase II subunit A)
- RB1 (RB transcriptional corepressor 1)
- FOS (Fos proto-oncogene, AP-1 transcription factor subunit)
- CFTR (CF transmembrane conductance regulator)
- GTF2A1L (general transcription factor IIA subunit 1 like)
- GFAP (glial fibrillary acidic protein)
- NFKB1 (nuclear factor kappa B subunit 1)
- MAPK10 (mitogen-activated protein kinase 10)
- AIFM1 (apoptosis inducing factor mitochondria associated 1)
- PPARG (peroxisome proliferator activated receptor gamma)
- ADRB3 (adrenoceptor beta 3)
- RAF1 (Raf-1 proto-oncogene, serine/threonine kinase)
- MAPK1 (mitogen-activated protein kinase 1)
- IL12A (interleukin 12A)
- IL12RB1 (interleukin 12 receptor subunit beta 1)
- MT1A (metallothionein 1A)
- HSPA8 (heat shock protein family A (Hsp70) member 8)
- GSTA1 (glutathione S-transferase alpha 1)
- BCL2 (BCL2 apoptosis regulator)
- CYCS (cytochrome c, somatic)
- TAC1 (tachykinin precursor 1)
- ESR1 (estrogen receptor 1)
- IL12RB2 (interleukin 12 receptor subunit beta 2)
- BIRC5 (baculoviral IAP repeat containing 5)
- RASSF1 (Ras association domain family member 1)
- IL10 (interleukin 10)
- BID (BH3 interacting domain death agonist)
- FGF21 (fibroblast growth factor 21)
- MECP2 (methyl-CpG binding protein 2)
- CCNE1 (cyclin E1)
- IFNA2 (interferon alpha 2)
- MAPK8 (mitogen-activated protein kinase 8)
- CASP3 (caspase 3)
- MAP2K1 (mitogen-activated protein kinase kinase 1)
- NANOG (Nanog homeobox)
- CDK2 (cyclin dependent kinase 2)
- GSTT2 (glutathione S-transferase theta 2 (gene/pseudogene))
- BAX (BCL2 associated X, apoptosis regulator)
- AKT1 (AKT serine/threonine kinase 1)
- CCNB1 (cyclin B1)
- GSN (gelsolin)
- PRKCG (protein kinase C gamma)
- GNAT3 (G protein subunit alpha transducin 3)
- GTF2A1 (general transcription factor IIA subunit 1)
- MAPK14 (mitogen-activated protein kinase 14)
- HDAC3 (histone deacetylase 3)
- H1-0 (H1.0 linker histone)
- SLC6A3 (solute carrier family 6 member 3)
- HDAC6 (histone deacetylase 6)
- CTNNB1 (catenin beta 1)
- GGT1 (gamma-glutamyltransferase 1)
- GAD1 (glutamate decarboxylase 1)
- DPPA4 (developmental pluripotency associated 4)
- RTKN (rhotekin)
- PML (PML nuclear body scaffold)
- BCL2L1 (BCL2 like 1)
- XIAP (X-linked inhibitor of apoptosis)
- ADRB2 (adrenoceptor beta 2)
- IL2 (interleukin 2)
- CASP8 (caspase 8)
- CSF3 (colony stimulating factor 3)
- CDKN1B (cyclin dependent kinase inhibitor 1B)
- SLC5A8 (solute carrier family 5 member 8)
- GSTA2 (glutathione S-transferase alpha 2)
- H4C16 (H4 histone 16)
- CTCF (CCCTC-binding factor)
- GSTM2 (glutathione S-transferase mu 2)
- CDKN1A (cyclin dependent kinase inhibitor 1A)
- AHR (aryl hydrocarbon receptor)
- CCND1 (cyclin D1)
- DPPA3 (developmental pluripotency associated 3)
- CDK1 (cyclin dependent kinase 1)
- PTGS2 (prostaglandin-endoperoxide synthase 2)
- HHEX (hematopoietically expressed homeobox)
- SLC16A1 (solute carrier family 16 member 1)
- PPP1R1B (protein phosphatase 1 regulatory inhibitor subunit 1B)
- PRKCD (protein kinase C delta)
- ADRB1 (adrenoceptor beta 1)
- GSTP1 (glutathione S-transferase pi 1)
- DPPA5 (developmental pluripotency associated 5)
- RARA (retinoic acid receptor alpha)
- SPP1 (secreted phosphoprotein 1)
- IL4 (interleukin 4)
- TP63 (tumor protein p63)
